Set: PMC10525124__F2
Species: Homo sapiens
Database: Harmonizome dataset PFOCR Pathway Figure Associations 2024
Description: Oxidative Stress in Liver Pathophysiology and Disease (Pathway Figure Optical Character Recognition, )
Study: PMC10525124
Link: https://pfocr.wikipathways.org/figures/PMC10525124__F2.html
Set type: pathway
Association: protein-pathway associations extracted from figures in published literature
Measurement: association by literature curation

Genes (7):
- DUOX1 (dual oxidase 1)
- KEAP1 (kelch like ECH associated protein 1)
- DUOX2 (dual oxidase 2)
- NOX5 (NADPH oxidase 5)
- CAT (catalase)
- NOX1 (NADPH oxidase 1)
- NOX4 (NADPH oxidase 4)
